Organism: Homo sapiens
Source: Enrichr library PFOCR Pathways 2023
Set type: genes read from a pathway figure of a published paper
Resource: https://pfocr.wikipathways.org/

Genes (13):
BAD, BRAF, CRK, FOXO1, FRS2, GAB1, GRB2, MAP2, MAP2K4, MAP2K6, MTOR, NGF, SRC

Gene set: PMC3418849 F10
Study: PMC3418849
